# ZHX1 (zinc fingers and homeoboxes 1)

Organism: Homo sapiens
Source: ChEA3 tissue library, hematopoietic
Content: genes co-expressed with the factor in samples of this tissue

Co-expressed genes (300):
RP5-1047A19.6, UBE2V1P10, ATP8A2P2, RP11-91K8.2, OR13G1, OR6C71P, TRAPPC8, SAP18P3, ALG1L7P, TRGV9, BBS9, SPRTN, KCNH1, ATG4C, CENPA, CTD-2517O10.5, ADAD1, RPSAP6, HMGB1P42, KIAA1143, ZNF853, KBTBD4, RP4-713B5.2, RP11-146E23.2, BSNDP2,
SOCS6, AC114776.1, RP11-486G15.1, ANKRD20A7P, ZSCAN5C, FAM91A3P, HSD3BP4, TMEM42, RP11-82O2.2, TIFA, MAGOH3P, MCM9, LRRCC1, RP11-123C21.1, ZNF730, SEL1L, HESX1, TPD52, TOP1P1, SPDL1, CTD-2350C19.5, PI4KB, RP11-65N13.6, RP11-77K12.5, FAM219A,
FASTKD1, ITFG1, RP11-53I6.1, GCSHP3, RP11-359P18.1, NUP153, SUPT3H, NLN, RPSAP60, AC010878.3, XIAP, GSS, PRKCE, FAM241A, GASK1A, AC002398.9, KIF11, RP11-925D8.1, DDX1, HMGN1P26, UBA3, IFITM8P, CDNF, RP11-157B13.1, RP11-157B13.14,
RP5-935K16.2, RP11-379K17.5, RP11-49I11.2, CYP2D7, SUSD1, PURA, RP13-926M18.1, CTD-2224J9.8, RP11-265D20.1, MTDH, RP11-599J14.2, RP11-1O2.2, KRT16P4, EIF3J, CTD-2501B8.5, ZNF791, CTD-2319I12.10, ABHD16B, SNRNP40, CTC-471F3.5, PCGF7P, PSMC1P2, HNRNPR, DCP2, CDKN3,
FBXO28, PALD1, TOMM20P4, RPP21, RP11-111K18.1, SLC43A3, KATNBL1P5, SPIN1, CTB-147C22.3, EEF1A1P13, APOOP4, RP11-565P22.6, CTC-523E23.10, HDAC1P1, LRP6, AL161905.1, UBE4B, PGAP1, TJAP1, DLK1, RNMT, FDPSP7, KDM6A, PRPF18, AC254788.1,
KEAP1, SNX2, TRIM68, ZFR, NGRN, PLEKHA3P1, RBM39, ZNF611, MTCYBP22, QTMAN, TLCD5, ANKRD49, COL10A1, RP11-849F2.7, BUB1, RP11-234B24.6, RPL7P27, VBP1, ARL14EPL, DEPDC1, GLOD4, ZNF3, HPDL, GSTCD, HERC2P7,
HMGB1P22, MILR1, SUB1P2, POP7, RRM2B, FAM111A, KRABD2, TFAM, TNPO1, ADAM6, ZSCAN12, PPP2R5D, MCTS2, PHGDH, AC092106.2, CDC20, GAPDHP32, INTS6P1, CHCT1, EVI2A, EDEM3, MTCO1P46, RP11-420C9.1, TARS2, RP11-641C17.1,
CTD-2299I21.1, RP11-188I24.1, EAPP, E2F6, ZFP62, OARD1, ZNF507, SCAF4, YWHAZP5, BAG4, FEN1P1, SCRN3, RCBTB1, H2AC10P, IFNW1, HERC5, GDF10, TAF1B, DSN1, SUZ12, RRS1, RP11-406H23.5, PROB1, ART1, BNIP3P16,
MRPS6P2, MRPS18CP4, AC079807.3, KRT8P18, CCR12P, AL513523.1, AL513523.2, RP11-549A6.1, CDCA8, YWHAG, SERBP1, PDCD7, SCOC, UBA2, RPL37AP8, MTREX, ATM, RP11-681H10.1, CTA-242H14.1, EPRS1, SLC39A8, KDM1A, CRYBA4, HNRNPH1P2, ZSCAN5A,
TEX30, TBC1D3P5, LLPHP1, NPM1, ZSCAN29, LPXN, CUBNP1, FTH1P14, IMPA1, HEATR1, GSX1, SYT10, AC067945.3, PMCH, C4B_2, AC098828.3, RPL7P25, IL36R, TOMM20, C12orf43, RP11-403P14.1, GLT8D1, CASP6, PSMG1, MRPL40,
FAM89A, PRKDC, PAN3, RP11-483E23.4, UBE2V2, RP11-236P24.1, CHD8, RP11-145A3.4, GMPS, NFU1P1, PDCL3P1, CCNA2, RP11-475E11.2, ZNF29P, RPL7P36, MEMO1, RPRD2, ANKRD36BP2, ANLN, ZFX, FEN1, TFF2, AMY1C, OR10G7, RP11-524O24.2,
RPS21P4, OSTC, RP4-682E18.1, C4B, AGPAT5, RP11-436J20.1, PPT2, ZBTB26, SLC39A14, HES5, RP11-353N4.5, VDAC1, CFL1P4, SLC71A1, GOLGA8VP, GNAT1, SLC7A2, RP11-708H21.1, ST8SIA6, POLA1, COBL, RP11-255H23.5, C2CD5, BTN3A1, PPP1CC
